Organism: Mus musculus
Source: Enrichr library MGI Mammalian Phenotype 2017
Set type: genes associated with a phenotype

Genes (17):
- Comt (catechol-O-methyltransferase)
- Asb4 (ankyrin repeat and SOCS box-containing 4)
- F13a1 (coagulation factor XIII, A1 subunit)
- Tgif1 (TGFB-induced factor homeobox 1)
- Kpna6 (karyopherin subunit alpha 6)
- Clock (clock circadian regulator)
- Notch3 (notch 3)
- Ido1 (indoleamine 2,3-dioxygenase 1)
- Apc (APC, WNT signaling pathway regulator)
- Nos3 (nitric oxide synthase 3, endothelial cell)
- Cbs (cystathionine beta-synthase)
- Per1 (period circadian clock 1)
- Dazap1 (DAZ associated protein 1)
- Tlr3 (toll-like receptor 3)
- Per2 (period circadian clock 2)
- Nr5a2 (nuclear receptor subfamily 5, group A, member 2)
- Rasa3 (RAS p21 protein activator 3)

Gene set: MP:0009661 abnormal pregnancy
